Organism: Xenopus laevis
Source: Alliance of Genome Resources disease annotations
Evidence codes: IEA electronic annotation

Associated genes (2):
- zmynd11.L (zinc finger MYND-type containing 11 L homeolog): implicated via orthology, IEA based on ZMYND11 (Hsa)
- zmynd11.S (zinc finger MYND-type containing 11 S homeolog): implicated via orthology, IEA based on ZMYND11 (Hsa)

Disease: autosomal dominant intellectual developmental disorder 30
An autosomal dominant intellectual developmental disorder that has material basis in an autosomal dominant mutation of the ZMYND11 gene on chromosome 10p15.3.
Identifier: DOID:0070060
Synonyms: autosomal dominant intellectual developmental disorder-30 with speech delay and behavioral abnormalities; autosomal dominant intellectual disability 30; autosomal dominant mental retardation 30; autosomal dominant non-syndromic intellectual disability 30; MRD30; ZMYND11-related condition
Parent terms: is a autosomal dominant intellectual developmental disorder
